Organism: Xenopus tropicalis
Source: Gene Ontology annotations
Aspect: molecular function
Evidence codes: IBA biological aspect of ancestor; IEA electronic annotation

Genes annotated directly (1):
- LOC100485794 (pseudouridine-metabolizing bifunctional protein C1861.05): enables, IEA; IBA

GO term: pseudouridylate synthase activity
Catalysis of the reaction: D-ribose 5-phosphate + uracil = H2O + pseudouridine 5'-phosphate.
Identifier: GO:0004730
Synonyms: pseudouridine monophosphate synthase activity; pseudouridine-5'-phosphate glycosidase activity
Parent terms: is a hydro-lyase activity
